Organism: Homo sapiens
Source: Probes & Drugs

Targets (16):
- GABRA1 (gamma-aminobutyric acid type A receptor subunit alpha1): biochemical pActivity 7.77
- GABRA2 (gamma-aminobutyric acid type A receptor subunit alpha2): biochemical pActivity 7.77
- GABRA3 (gamma-aminobutyric acid type A receptor subunit alpha3): biochemical pActivity 7.77
- GABRA4 (gamma-aminobutyric acid type A receptor subunit alpha4): biochemical pActivity 7.77
- GABRA5 (gamma-aminobutyric acid type A receptor subunit alpha5): biochemical pActivity 7.77
- GABRA6 (gamma-aminobutyric acid type A receptor subunit alpha6): biochemical pActivity 7.77
- GABRB1 (gamma-aminobutyric acid type A receptor subunit beta1): biochemical pActivity 7.77
- GABRB2 (gamma-aminobutyric acid type A receptor subunit beta2): biochemical pActivity 7.77
- GABRB3 (gamma-aminobutyric acid type A receptor subunit beta3): biochemical pActivity 7.77
- GABRD (gamma-aminobutyric acid type A receptor subunit delta): biochemical pActivity 7.77
- GABRE (gamma-aminobutyric acid type A receptor subunit epsilon): biochemical pActivity 7.77
- GABRG1 (gamma-aminobutyric acid type A receptor subunit gamma1): biochemical pActivity 7.77
- GABRG2 (gamma-aminobutyric acid type A receptor subunit gamma2): biochemical pActivity 7.77
- GABRG3 (gamma-aminobutyric acid type A receptor subunit gamma3): biochemical pActivity 7.77
- GABRP (gamma-aminobutyric acid type A receptor subunit pi): biochemical pActivity 7.77
- GABRQ (gamma-aminobutyric acid type A receptor subunit theta): biochemical pActivity 7.77

Compound: PD181378
